# H2AZ1 (H2A.Z variant histone 1) (part 2 of 7)

Organism: Homo sapiens
Source: GTRD 20.06
Method: at least one ChIP-seq meta-cluster of the factor in the promoter, -1000 to +100 bp from the transcription start site

Bound genes, continued:
NEDD8-MDP1, BORA, KLHDC7B-DT, POLR2J3-UPK3BL2, CD300LD-AS1, NUP107, NCAM1, TP53I11, MAK, CLHC1, PPP1CA, MTMR1, BRPF1, GRIFIN, DDX60, BPGM, PSME2P3, NLK, R3HDML-AS1, DRAP1, THUMPD3, CDS2, LOC101927822, CLIC4, WSB2,
LOC124904039, TLCD3B, MOCOS, TOR3A, ENSG00000272459, SNORD54, H4C5, C9orf163, SHPK, ENSG00000226976, ENSG00000279498, STMND1, TEX19, RNF2, BAG5, TMEM134, LRTM2, PCGEM1, MSMO1, MIR210HG, ENSG00000273217, ENY2, CAPN3, PDPR, SNRPA,
KIF20A, ENSG00000268364, SIGLEC5, ACSS3, RABGAP1, ENSG00000230501, MCM7, MAP4K1-AS1, CATIP, ENSG00000232706, AC010333.3, ENSG00000271397, AL157400.5, ANKLE2, LINC02724, RNU6-991P, RPGR, DUSP22, CRYZL2P, RN7SKP42, ENSG00000250546, GTF2IP12, CHKB, ATXN7L1, LRPAP1,
FTCD, LDHB, ENSG00000271498, AC004156.1, ENSG00000257818, ENSG00000242337, ENSG00000259080, AASDH, VWA8-AS1, CHMP3, INO80D, KDF1, PRMT7, SLC19A1, ANKRD6, ENSG00000229626, KIF3A, SENP7, KRT8P49, ENSG00000267552, ENSG00000267432, ANKRD63, FABP9, AC121338.2, SYP,
EP300-AS1, CALHM3, UCHL5, HPCAL4, SERHL, C8G, GPSM1, ENSG00000253330, TMBIM6, INHBA-AS1, ABI3, EEF1A1P31, DLX6, LINC00921, ANKRD13C-DT, NLRP2, ZNF337-AS1, LECT2, PACSIN1, AC040170.1, PTPRR, GPRC5C, SRP9, RAD23B, ZNRF1,
ZNF365, CTDP1, RRN3P1, HLA-V, SFT2D2, PTGIR, AUNIP, STK3, PIGG, NOP35P1, PSMA5, ACTN3, C18orf54, ENSG00000259595, GSEC, THUMPD1, ZNF484, MRPS5, LOC100289091, WNT7B, NR2F2, EGFLAM-AS1, PAN2, ENSG00000226965, AKR1C3,
ZDHHC5, THTPA, ENSG00000255267, ENSG00000260669, LMO7, MYCT1, H4C16, PIAS1, LINC00680, LLPH-DT, AP003059.1, SENP6, UNC119, ZC3HC1, MRPS18C, LGALS8-AS1, MAFG, FASTKD5, AP001922.6, TRAPPC13, ENSG00000271918, GRB7, RPL32P22, LPIN2, PRDM7,
ENSG00000259003, GPHRB, RET, XYLB, LINC02889, ANKRD39, GLB1L2, MAML2, DHRS4, ZEB2, AC007601.2, RPP21, ZBED4, ITGA2, ENSG00000250725, AC005736.2, AC009154.2, MZT2A, ENSG00000279901, KIAA1958, ENSG00000214796, KCNIP4, PTDSS1, FUT4, SPMAP2,
SNAP25-AS1, MATCAP1, ENSG00000239828, ENSG00000277466, TMEM117, RNU6-348P, AC006483.2, LOC101928894, DYNLL1, RPTOR, AC145285.3, AL137027.1, RN7SL499P, MMP9, SLBP, AC110285.5, PIH1D1, ATG13, LOC100505942, RPS6KA2, ENSG00000250387, CDK5RAP3, SFN, ENSG00000228593, NT5C3A,
THAP6, HIPK1-AS1, ENSG00000258563, CASC18, PANK2, ENSG00000253653, TMEM219, RUFY3, AL365356.4, CARHSP1, CXCL9, ARHGAP44, AC092803.1, CWC22, SAMD10, ENSG00000280233, ZNF45, ENSG00000251162, ENSG00000278922, ABCG4, LSP1P4, ENSG00000260650, ACBD7, SMTNL2, PSD,
ZNF182, RPL21, ATXN2, OSBPL7, TOX, MYH9-DT, RAP2B, TMPRSS11F, AL360012.1, LOC102723341, TAAR3P, JRKL, ADSS1, AC093689.1, AC137579.2, LOC101929756, ENSG00000258130, SNORA78, CCDC78, RNU7-87P, VCL, ENSG00000254635, C1orf185, MSX1, NR2C2,
IPCEF1, ZFP37, APOBEC3C, PHIP, LINC01484, SETD1B, AZGP1P2, RNF220, PKP2, AC106739.1, ENSG00000227492, POU2F1, FAM120C, ENSG00000247735, COG4, PHYHIP, MIR618, KRTAP5-5, MCF2L, HS1BP3-IT1, MGP, ELSPBP1, FOXF1, FAAP20, PAF1,
HJV, NEIL2, TWF1, RTF2, RAB17, CTNNBIP1, RP9, AC022509.4, RPL10A, CSPG4, DOC2A, RNU6-1236P, LINC01115, GSTO2, AP001266.2, FMC1, MYH3, ACACB, PRRG1, RN7SL868P, AC073288.1, RMND5B, ADGRG7, PAN3, PLEKHM3,
MAML1, AC026770.1, FOXP1, GIPR, COL18A1, PPRC1, PRELID3B, AKT2, TMEM50A, TCEA2, TM2D1, EPHA6, ENSG00000236677, TRA2B, ADGRE1, CTR9, LINC01116, CDC123, EYA3, ATG14, CCDC117, PRMT2, TAT-AS1, NT5DC2, ANKRD13C,
RN7SL598P, RRP36, ZNF438, HSPA14, SLC45A3, RHPN1-AS1, VDAC1, CTPS1, DDX56, PDCD6IPP1, PSTK, RAB3IL1, LOC124904669, DEPDC1, EPHA1, LFNG, ENSG00000272645, RN7SKP260, BX284668.6, HSPA5-DT, C6orf47, IKBKB, CDKN3, AC129492.2, ZNF746,
ENSG00000259054, DOCK4, POLR1H, DPH7, FTSJ3, ENSG00000260776, PLAC1, TRAPPC2, RPS4XP18, AP002770.1, BUD23, ENSG00000230533, LINC00460, RNU6-883P, ENSG00000228265, TGFBR2, NAGK, IGF2BP3, ENSG00000259130, HBE1, KLHL18, DOK6, MYL12-AS1, ACSM3, SMKR1,
SLC6A12, PRKG1-AS1, AC091045.1, NBPF9, ADRA2B, HADHA, ZNF608, EPS15, PDE3A, LATS1, SDCBPP3, SMIM15, ENSG00000251670, PCYOX1, Z95114.4, TMEM221, RNU6-346P, COL16A1, DLGAP4-AS1, AC015712.1, CPA6, TRMT10A, HSDL2, HMBS, TWIST1,
IQCM, PMS2P3, LINC01537, ITSN2, TMEM181, LRRC57, CCDC85B, GATB, MFSD11, CT69, ENSG00000204072, LTBP3, SSR1, PSMA2, CTHRC1, FCHSD2, ADAMTS6, NCLN, PHB1, SNORD26, NOP53, HNRNPAB, PAWRP1, BICDL2, KCNMB4,
TKT, CHD4, ENSG00000248552, MIR6853, LRGUK, NGRN, CD82, LGI4, LIN28A, GIGYF2, HOXC6, YWHAE, SNX31, MRLN, PRKAG2, UFSP1, NKD2, FBXO7, ZBTB3, CSKMT, RPSA, AC090912.1, NDUFAF7, KLC3, NKX3-1,
ENSG00000253897, ARPC1A, ENSG00000177337, ENSG00000254502, ZNF8-DT, AC104389.2, GAP43, MTCH1, RNU4-69P, ENSG00000240790, GARIN2, ENSG00000280194, ENSG00000255835, NTHL1, ELOB, ZNF302, MFF-DT, EDIL3-DT, SUPT16H, CEP57, UBE2E3, RTTN, NRBF2, ELFN1-AS1, ZNF616,
ARHGEF6, COPZ1, COL1A1, PRDM2, CALM2, POFUT1, ENSG00000270344, SH3PXD2A, FBXO28, KAT7, POFUT3, LOC100289568, RTCA, LINC00941, GPR37L1, LZTR1, SF3A1, MGST1, ZYG11B, FEZF1-AS1, ENSG00000271680, SNAPC4, AC104653.2, FANCG, NUDT1,
RNVU1-21, NEURL3, ENSG00000262067, ENSG00000226570, IL18, CLIC3, LINC00254, CPSF7, PRPF8, AC092142.2, CHST11, IQGAP3, KLHDC3, ENSG00000276089, RIPOR3-AS1, ENSG00000266913, ENSG00000249738, ENSG00000228231, PPP3R1, BCL9L, MTND2P33, FOLR1, NOL7, RTL6, ZNF33A,
FAM133B, PDGFB, RIN1, CEP68, CLUL1, TIPIN, SUPT3H, PI16, SRRM2-AS1, AC007953.1, TMCO4, ADAMTSL4, ENSG00000263684, RERG, DUSP2, ACTL6B, ENSG00000225727, HLA-G, ENSG00000224144, TFIP11, WNT9A, CDH13-AS2, LINC00951, RNF144B, SACM1L,
PAQR3, SPINT2, ATP6V1H, MAP4, AZIN1, ENSG00000267422, SRR, SF3B2, LINC02268, ALG9, BTBD17, NEURL1, LSS, RASD1, IER5, WDR33, ANO4, ENSG00000226068, LOC105369306, AC068196.1, YDJC, PLCD1, SPC24, CD44, GET1,
DSTYK, RFX5-AS1, PRKCH-AS1, SLC4A7, RNF103-CHMP3, GPC4, ENSG00000278736, PIK3CD-AS2, XPNPEP3, TIPE1, CREB1, ENSG00000228211, PSORS1C1, AC021351.1, LINC02210, ABTB1, AMPH, SLX4, RAD51B, HIGD2A, TNRC6A, NDUFA11, ARID1A, LINC00639, NGLY1,
PSMC1, B3GNT3, ARMCX6, RNF114, FBXL8, TRIM32, PRH1, RWDD3, DZIP1L, JPH2, PDE6G, AMOT, BSN-DT, ENSG00000270330, RBM4, SDCBP2-AS1, LINC01257, RAET1G, XIRP2, LINC02524, LIN7A, LINC01348, UHMK1, RPSAP71, RPP25,
ENSG00000224301, TMEM259, UBE2L6, ENSG00000258404, DDX25, AC009093.2, CCDC63, CPVL, SGK3, ENSG00000257664, DNMBP, SERPINC1, RPA2, DNA2, RPLP2, CCNJ, ZNF350, STN1, TRAF2, TMEM164, PPP1R3B, PGM5, ANKRD1, SKP1, LINC01271,
ZFTA, KIFC1, ENSG00000273189, AC012150.1, GGA3, FDXR, ENSG00000279014, STRBP, LINC01852, PGF, EIF2AP3, DPH6-DT, ARHGAP19, ENSG00000212127, AC090115.1, MIR7157, POLR2L, WDR20, EPB41L1, RTN4, RASSF2, FKBP8, TIMM44, SLC4A8, CRAMP1,
MYO1F, KCNK1, ARHGAP45, CPA5, USP20, AC024257.5, ENSG00000251461, CD101-AS1, ARHGAP9, ATP6V1G1, AC097716.1, ENSG00000244879, PELP1, SLC27A4, ANKZF1, PINLYP, SNRPC, ARHGEF40, AC011773.1, FIP1L1, COMMD5, GLUD1, CPT1A, GALNS, PYGB,
SHKBP1, NDUFS3, NKIRAS1, RPS15A, AL022157.1, HDDC2, ENSG00000272896, GNB4, WNT4, AL731537.2, PDCD6IPP2, DDX54, AL732292.2, MIR4505, AC009803.3, CPEB2, AC073869.5, CAPN10-DT, CLDN14-AS1, AL590714.1, CLIC5, STX6, ENSG00000262962, ENSG00000260285, RNA5SP200,
ENSG00000229715, TAF13, DUSP18, AC104793.1, LOC124905134, AIDA, ZFHX2, WDR74, LRRC58, EPPK1, STAMBPL1, SMYD3, RNU6-1187P, CCDC50, ENSG00000229666, SESN3, TBC1D1, ZNF318, ZNF431, ADAMTS17, NSMCE2, PLEKHJ1, LOC105373888, LNCTAM34A, ENSG00000259167,
GNA14-AS1, C2CD2L, RHOBTB3, RPL9P19, DENND5B, CAPZA1P3, ENSG00000223797, DICER1, GPLD1, SLC36A1, GLIS1, ENSG00000276609, SLC25A13, SCAMP1-AS1, YME1L1, ENSG00000224647, SSX2IP, L3MBTL1, AK9, PTHLH, ENSG00000246898, FNIP1, LINC00426, ADTRP, F3,
ENSG00000274549, HYI, CRYBG1, ZBTB20, GIPC1, NOS3, RAB3A, AC006150.1, BEGAIN, RHBDF2, ENSG00000214222, NFIA, MYO18B, ENSG00000237436, GNRHR2, MTCO1P4, AL355994.3, RPP38, Z94721.1, RPL9, DLGAP5, THADA, LINC02262, CFD, HOXD1,
VDR, AP001062.2, MIR4470, GNPTG, ANKH, AC005288.1, ZNF771, MRPS22, TIA1, RCN2, BPNT1, MED18, MANSC1, NUDT17, CWC25, ENSG00000213786, RELN, CAMK1, NAA80, FOXD1, AC245052.1, ATF4, ZNF765, MAP3K19, GRIK4,
SLC35F4, UBA6, ENSG00000197182, FJX1, INKA2-AS1, PRUNE1, TMEM38B, PDGFC, AC022784.6, ENSG00000233483, ENSG00000249564, EFNA4-EFNA3, IPO4, SLC1A1, LINC01806, ENSG00000279884, STATH, A2MP1, SNORA24, DAGLA, TNFSF9, H2AC25, PCOLCE-AS1, NDUFAF1, RADIL,
MIR4756, ENSG00000260173, ENSG00000280009, C6orf89, MZT1, UGT1A12P, IQGAP1, ZYX, FITM2, PMVK, BTK, SNX30-DT, CIROZ, ENSG00000283430, ENSG00000255663, CASD1, RPL21P18, NDUFAF5, OSBPL5, LINC02424, SLC2A9-AS1, TUBB, AMBRA1, MRFAP1L2, NDUFA12,
SAMD3, ZNF778, RIGI, FAHD2A, LOC124902477, AC090213.1, IGF2BP1, ABHD10, AC006116.9, FAM221A, BLOC1S2, CLUHP5, KLHL21, SKA1, CDKL3, ERP29, CNGB1, RAD21, ZHX3, FRMPD1, LINC02620, PTPRE, NUDT3, LOC100422640, RNU6-710P,
RN7SKP152, TBC1D15, AC098850.2, EFCAB10, SLEAR, ZNF324, AL139424.1, PCCB, KLHL2, ENSG00000229212, CAMSAP2, TSLIG1, PRDM1, DNM1, ENSG00000265818, B9D2, PAFAH2, CCDC196, ANKHD1-DT, TRIM47, XNDC1N, LINC02331, AL034548.1, CCDC77, AC064871.2,
RAB11FIP4, OTOA, PDCD2L, ENSG00000229931, NUPR1, CYTH2, FAM241B, TANGO2, IMPG1, TAFA2, ST3GAL4, SUPT5H, BIRC5, AC007861.2, CA13, LNP1, ZNF547, ENSG00000279876, TSLIG2, ENSG00000237127, TMEM102, EIF2S3, DPY19L1, RPL32, TROAP,
NEUROD2, PTGES2, CABP5, LDHBP1, YPEL4, LOC124903595, DPH1, RNA5SP426, FBXO25, OR8B6P, LIPT2-AS1, RN7SL495P, AC004257.1, CDK11B, SCAF11, SUMO2, BLOC1S4, NEUROD6, AL008718.2, FGF1, CREBZF, PEA15, SLC25A26, SVIP, PPM1D,
ENSG00000231533, AGBL2, KATNIP, COX7CP3, TBC1D30, ENSG00000274934, RPL17P30, PRICKLE3, ROR1-AS1, RNU1-89P, QRICH1, NTSR1, ANO6, OR2AE1, MTHFD2, ENSG00000282988, AP003555.1, PLCL1, FOXN3-AS1, AZIN2, HLA-DRB1, SRSF5, ZNF598, ELP2, NUP188,
NMB, B3GNT6, AC013553.3, TMEM255B, MIR1538, RICTOR, HAUS2, NAP1L1P3, AC079949.1, KRT18P55, ENSG00000279093, ENSG00000272677, NUMA1, RPS21-DT, GGPS1, VKORC1L1, ZBED3, PNRC1-DT, OTX1, ENSG00000256591, C15orf61, AC026316.2, AC007250.1, ZNF692-DT, ENSG00000237276,
CCDC163, MAGED1, RN7SKP192, ARHGAP33, DDX39A, MRPS10, SLC71A1, ATP6V1G2, ARID4A, LINC00870, UBXN6, SEC22B, WEE2-AS1, ENSG00000259843, MACC1, AC133106.1, TNNT1, ADAT2, MT-TG, DGAT2-DT, ENSG00000224730, LINC02583, NOAZFP, UBE2F, MT1F,
PKD1P6, TENM3, SNTG2, TMEM145, ZNF761, MERTK, POLR2J4, BMPR2, CDO1, ENSG00000260908, ENSG00000243766, AC024560.1, NQO2-AS1, LINC02093, ALDOC, LRSAM1, MRTFA, ENSG00000255159, AC005912.2, AL160271.2, ENSG00000226212, SGK2, ENSG00000237494, ENSG00000227710, FAM216A,
SNX2, ATXN1L, ENSG00000251680, SEC61G, APPL2, ENSG00000258668, FAM241A, GORAB, CIMIP2C, TINF2, AL162595.2, MIR548AI, SACK1B, FSIP1, TMEM106C, MND1, TOB1, MDH1, CLCA2, HDHD2, RECK, CHD9, RMND5A, SNORD55, POLR3A,
B4GALNT4, PTPN18, AC117383.1, RRAD, PPA1, ENSG00000235042, ARL13B, TMEM191C, FAM124A, BCAR3, HRK, EP300, TMC4, ENSG00000267852, ENSG00000238279, C1QTNF1-AS1, TAS2R2, C4orf33, MAP3K2, LUC7L3, CSNK2A2, ENSG00000248626, LENG9, PRRX2, UTP15,
ZNF818P, MOGAT3, ENSG00000255390, DELE1, PARP15, ADRA1B, SDHA, MYNN, SLC51B, ESPL1, AC008050.1, BCAS1, KCNG3, ANKRD62P1, ZNF587B, ENSG00000238290, DDB2, FBXO16, RPS25, SDR39U1, ROGDI, CFL1P1, FAM32A, KRT19, SETMAR,
LAMB1, AC090844.2, FLNC, XKR9, AC026191.1, COL4A5, ENSG00000225302, MCEE, FHIP1A, AP001160.2, GOLGA1, LINC02710, ENSG00000257680, AL139288.1, ZMYND10, HELQ, MTCYBP10, DGKZ, NHS, COX16, PCDHGB2, AC079760.1, AC004852.2, FO704657.1, TRAV8-3,
CPT1C, HPS3, KLHL17, AVL9, DIRAS1, ACTA2-AS1, LOC101927687, ENSG00000251215, RABEP1, ARHGEF11, AC078828.1, ARFIP1, ACCS, TMEM200B, UNC93B1, MAPK7, PLA2G4A, ZNF497, AGK-DT, SLC2A8, AC016722.3, MBTPS2, AC098798.1, PIGZ, LOC112268270,
AL731577.2, ENSG00000270562, UBE2N, MEGF11, ENSG00000261485, UBQLN1, ZSCAN32, RNU6-1197P, LOC101929269, EMC8, DNASE1, SNORD48, LCA5L, ZBTB38, MIR3065, FBXW8, PAK4, ENSG00000279628, ENSG00000224358, CHST4, POMZP3, HYLS1, BABAM2, ENSG00000279631, SIX3-AS1,
ATP2B4, FBXL5, ENSG00000259108, ENSG00000273299, SNORD113-8, NPY6R, AL121985.1, ABCC6, C1orf53, MIR7153, PAQR5, RNU6-826P, RORA-AS1, MYO7B, TAPT1, ZSWIM9, OR5AC1, DNAJC9-AS1, CIR1P3, KIF1C, POU2F3, COPS8P3, LOC105274304, ENSG00000204422, RNU6-1,
LINC01600, ENSG00000233656, SORBS1, SMG5, CHURC1, ONECUT1, USP46, ABCC5, MIR3129, ENSG00000255432, ILDR1, SCAMP4, RNU6ATAC, PMS2CL, PIDD1, ENSG00000228358, PLA2G4E-AS1, PTPRA, SLAMF7, KCP, LINC01508, FNDC3A, ENSG00000204183, LOC107985792, LINC01322,
RPRD2, LINC02098, CPNE7, DNAJA2, GJC3, MBLAC2, MAN2C1, EXOC7, LINC01990, PTK6, BIN1, DHCR7-DT, RWDD2B, PASK, SNORA70H, SLC46A1, MYL1, EGFR, TEX53, LIN37, GNPDA1, AC103740.2, ENSG00000253415, PPM1J, PDCD1LG2,
ZNF280C, TMEM25, ENSG00000267452, CSTPP1, LCMT2, MTERF3, SENP2, POLR2E, ARPC2, FAM86B2, CCDC51, ODF2, FAM111A, LINC02721, CCDC74A, CDK12, SNX16, NDUFA6-DT, ENSG00000228589, ZNF692, ENSG00000228791, SMG1, PLPP2, ENSG00000213904, TRGV8,
ENSG00000263063, MTHFD1, ENSG00000272693, ENSG00000216378, MARVELD3, TTLL5, CENPM, RNU6-316P, ENSG00000262619, ENSG00000257221, ENSG00000259059, METTL23, PDIA3, TAPT1-AS1, CADPS2, P3H4, ENSG00000228709, CEPT1, PDLIM5, CCDC112, HECW1, REG4, CLNK, NT5C2, SLC33A1,
GAS7, WASL, TRGV10, DPF2, MTND1P19, RAD51AP2, POMP, SHISA8, ENSG00000249175, OAZ1, TEDC1, ARHGEF18, FGGY, ZPBP, RNVU1-15, LOC112267969, FBXL16, ERVMER34-1, ENSG00000233858, TRMT9B, RNF217, ENSG00000282836, AC122136.1, ZBED2, HPF1,
CDH3, TOMM40L, CISD3, PARGP1, ACOT11, AC087289.2, AL137071.1, F2RL2, PMAIP1, SYS1, ENSG00000275646, MTO1, ERCC6L2, ENSG00000169093, C1orf54, MED7, LINC02742, ALKBH8, CCHCR1, LHFPL5, SDHD, RNU4-41P, TTC5, KCNB1, PARP14,
SCD5, ENSG00000230500, RN7SL635P, SGK1, NDEL1, MUC12-AS1, ENSG00000270983, FHL1P1, ENSG00000213355, ENSG00000259577, TUBB2A, BCL7C, KRTAP9-9, RFC4, RPL26P31, AQP7, RNF6, CIAO3, GNPAT, SLC12A5-AS1, ENSG00000198106, RHAG, N4BP3, NEK9, COMMD2,
TIMM9, TDRD3, TMEM167A, SERPINI1, ENSG00000270477, COPG2, COLEC11, LYPLA1, MSC-AS1, RN7SL380P, FLRT3, LINC00964, TRAPPC3, SNX30, FAM120B, ENSG00000241754, LINC02577, UBTD1, ENSG00000248925, NDRG2, TFPI, ENSG00000273654, L3HYPDH, LOC105369736, SCN5A,
DNAJC6, LINC01003, TFE3, ERFE, NIPA2, OBSL1, HEMGN, LSP1, SFI1, AC009509.2, PDHB, ADD1, CHEK1, LOC102723690, ENSG00000230641, ENSG00000279781, IKBKE, ATP5F1E, RPGRIP1L, SEC11A, RPL10P7, CIBAR1, HMGN2, TRIM6, IGLV1-36,
VTRNA1-3, ZNF445, FBXL17, NOP16, ENSG00000262583, ZNF138, ZDHHC6, SRBD1, SNCAIP, LINC03014, ANAPC15, TRIM11, ENSG00000231210, AC116616.1, SLAMF8, AL663074.1, DUSP12, RPRD1B, NECTIN3, S100A3, TST, SHANK1, SCAND1, ZNF554, SMAP1,
ADCK5, SLC4A1AP, RNFT1, NPTXR, ALAD, RAB5C, DNAJC19, GFOD2, LINC02716, PAFAH1B2, IFT56, CDR2L, LINC00928, CERS6, EPHX4, MED16, AL035701.1, CRK, LINC02987, SH2D3A, EML2, NIPSNAP3A, ENSG00000223910, MAMLD1, ENSG00000229291,
VPS37A, ENSG00000279205, G3BP1, PRMT5, FRMD3-AS1, ENSG00000213467, KRT8P41, ENTPD1, HTR7P1, TRIP12, UBQLN1-AS1, MIR6508, ENSG00000241767, ENSG00000244153, MIR3663, WDR45B, CTSZ, S1PR5, MTMR7, MGAT5, MIR5739, VCF2, RPL26P16, HMGN5, CUX1,
SNRNP70, BRIX1, UBE2Q2P7, NINL, AP003115.1, ZNF805, LINC01256, LINC01808, ENSG00000229386, ENSG00000269181, EXTL1, PCAT18, FNDC4, CIMAP1B, DRD1, MROH7-TTC4, HNRNPA1, ENSG00000239899, FANCM, CORO6, ENSG00000255568, LLPH, MAP1LC3B, ENSG00000265693, HHIPL2,
RN7SL570P, SCARA5, KCTD10, COX5B, ENSG00000206145, AC010319.5, SMCO4, NUP35, MBD1, UBE2J1, PTPN3, EIF2AK4, LIPH, ENSG00000237042, NANP, C12orf75, DNAH10, SULT1A1, THEM6, PIBF1, FAM222A-AS1, OR51F4P, LOC100129434, TBC1D14, ZNF416,
AC097372.1, ADCY7, DHRS3, DNAL4, ENSG00000224467, L3MBTL3, XRCC3, USP40, RNU2-51P, EEF1AKMT2, FLNB, DENND4C, XKR4-AS1, TYW1B, ENSG00000283390, PABIR3, MARCHF3, ENSG00000258810, DHX38, LINC03110, IFITM2, GTF2H5, ENSG00000229970, GDE1, ADIPOR2,
ENKD1, NOC2L, CENPE, PRKCI, ENSG00000158169, IFIH1, RN7SL538P, CFAP210, LSM10, ENSG00000277524, LOC124904813, AC026471.1, YWHAZ, MED29, HHAT, PLXNB1, ZCCHC9, KIAA1671, STX10, RAB39A, PICART1, CNPY1, PTPRJ, AL020994.3, TPBGL,
AC091917.1, MORN5, PRELID2, ZC3H4, AC131235.3, MIR4754, DYTN, MAGED2, SNORD3H, PABIR1, FCRLB, JPT2, EOMES, IQGAP2-AS1, AL672277.1, CATSPERE, SLC8A1, OLR1, LOC124902108, CCDC28A, ENSG00000237158, FKBP1B, SPHK2, ITFG1, RNU6-635P,
NFE2L1-DT, PLK1, LOC105370764, ENSG00000258539, SERTAD3, ENSG00000240520, GCC1, PSMD3, SYNM, NMRK2, FAM149A, AP000894.4, LIN54, SPTY2D1, CIT, AL136982.7, RNF213-AS1, ARHGAP23, OPALIN, TM2D2, H3P15, PHF24, ENSG00000236008, ZNF507, GPR158,
ZEB1-AS1, AKR7A3, CLUH, MKNK1, NICN1, VPS8, RPS11P4, POLRMT, WLS, DYDC2, RAET1E, ENSG00000261832, NDST1, SAMD9, XBP1, ENSG00000260992, TRGJP2, MIA3, NFE2L1, AP003396.3, DCAF10, AC087239.1, ANKIB1, FHOD1, CADM4,
NBPF12, CENPV, SMCR8, CATSPERQ, TRIM7, OR52H2P, EXOSC3, LINC01393, ABCB6, IL7, ENSG00000236894, RNU5E-9P, RN7SL713P, CT75, ETS2, APEH, ANP32A, COA1, OR2AT2P, ENSG00000267170, IFT22, PCBP3, ETV3, SLC25A46, FLI1,
NCOR1, NXF3, ARV1, RNU6-1160P, MT-ND2, RNF138, BASP1, VEZT, RBMS3, PRPSAP2, CCT5, CHSY1, AL021878.2, MIR4665, FIRRE, LYPD6, ROSSALIND, ARLN, ATP1B2, NLRX1, LRBA, EGLN3, AL118558.3, ERV3-1, ZNF850,
TM7SF3, ACTR3-AS1, FST, LPP, AL512625.2, HNRNPM, PLEKHO2, CAMK2N1, AC103724.3, DDX18, FCF1, SRD5A3-AS1, AGO3, ELK4, LINC01843, ENSG00000266575, ENSG00000204060, DDX52, FBXO48, RMDN2, ENSG00000253865, MTERF2, KLC2, PDK2, ARHGAP21,
MT-TC, SMPD4, RN7SKP2, GLIPR1, TVP23B, SMG1P1, CLP1, ENSG00000279749, ENSG00000259441, TLR3, AC034206.1, ENSG00000226054, GLT8D2, FCRL3-AS1, LINC01431, KLRK1-AS1, ZNF593, AC008897.2, RBM25, ENSG00000258957, RNF19B, DNER, ASTE1, BET1, FOSL2,
ORM2, METTL21A, H1-2, DCUN1D1, TMEM179B, P4HA3-AS1, GCA, ENSG00000244642, RNF115, NRCAM, UBN1, LINC00471, ENSG00000253721, IGF1, ANKS6, GAR1-DT, ANXA9, SCAF4, PRR27, TZMP1, TESK2, FRMD6-AS1, ENSG00000279202, ENSG00000226356, FNBP4,
AC100835.1, C1orf74, UBAP2L, PCDHAC1, ENOSF1, CPSF4, AL355834.1, RPS14, ENSG00000264300, C1orf115, LRP4, FAABTP, ENSG00000263809, PRSS56, ENSG00000212555, RPL5P11, CHML, SEC23IP, FNBP1, AC012462.2, CD109, LINC01285, DKK2-AS2, AC140725.1, LOC105370792,
TMEM70, LOC100507250, SMPD4BP, ENSG00000188477, AC011445.1, ISG20, TMTC3, ABLIM1, PFKL, PFDN5, RHBDD2, KARS1, SLC35H1, MON1A, TRAT1, PITHD1, OR4X1, SYCP1, AC009126.1, RNA5SP351, DNAJC7, SULT1D1P, ENSG00000188280, AC092431.1, SCAND3,
MIR200CHG, SCMH1-DT, ENSG00000215878, AC018832.1, HOXC4, DLGAP4, GLCCI1, GPR107, FGF9, HIVEP1, HADHB, TENM4, PKNOX2, AVPR1B-DT, SBK1, ZNF56P, CHM, SLC4A2, RN7SL391P, ARFGEF3, ENSG00000233695, SINHCAF, LYSET, AC069185.1, RGMB-AS1,
ACTG1, RN7SKP49, AC010201.1, AL513320.1, STUM, CCDC69, GOLGA5, MYL5, ARPC3, AP003031.1, BSPRY, TRAV18, RAB7A, ZBP1, CENPT, WTAP, LRRC34, RETREG1, ENSG00000244301, SNAP23, CLCN2, LINC01518, THAP11, BTN3A2, ENSG00000235924,
ENSG00000236352, CCNB1IP1, ENSG00000197099, RHOV, SLC39A6, MAP3K5, MCMBP, SEMA5B, CLN8, ENSG00000258465, LTV1, PNPLA3, ENSG00000237107, RNVU1-22, RAD21L1, LINC02944, CNOT4, CCDC68, ENSG00000271558, FEN1, PPP1R12A, UBXN8, ENSG00000280277, RNA5SP194, AASS,
SPACA5, DHCR7, TTC39C, COL6A1, LOC124901449, MTERF4, TACSTD2, GPR137C, PCED1B, SNAP29, SLC16A5, ENTPD3-AS1, RIC1, ARL4A, ENSG00000268643, CYP2E1, LPL, BMAL2, GALNT4, AL449423.1, MIR6781, CCNDBP1, TNFSF18, LINC00869, GCOM1,
UNKL-AS1, RAB4A, ZNF511-PRAP1, GAS2L1, SELENOS, TUBGCP3, ZNF500, ZNF618, DHRS4L2, ARHGAP1, SH3YL1, CST9, VASN, LINC02351, ENSG00000274930, OR2H1, TCTN1, AC007249.1, FAM76A, PUS7L, TEX26-AS2, AC021134.1, AC110058.1, AL121761.1, HMCN1,
TSTD1, CYB5D2, RAB3B, EDIL3, MSLN, NUTM1, ARMC2, PPIH, FKTN, GCN1, RRBP1, PLAT, ABCB5, ENSG00000243995, BCL7A, TMPPE, AC009522.1, RBBP5, XPO6, OR4D10, BARD1, CHERP, NAA40, CYB561D2, ENSG00000272104,
CCN5, INHA, XPO5, AC012615.1, CYC1, SGO1, PGAP4, CEBPB, GPR157, RWDD4, GPBP1L1, B4GALT5, CEP43, SNX3, ENSG00000244239, PLEKHA1, TPH2, GORASP1, ATAT1, ABHD5, TXNDC15, GBP2, RPLP1, AC104472.1, RBPMS-AS1,
RNU6-997P, AP001160.3, RN7SL96P, ENSG00000234699, ASF1A, LOC124905119, PRDM5, RAD18, ENSG00000270782, MT-ND4, ELN, ENSG00000259347, ZNF22, ENSG00000260170, PSMD8, PAGE4, MIR1289-1, CEP164P1, AC137590.2, SMYD4, PAXIP1-DT, TTC7A, GMPR2, ELN-AS1, MAFF,
BNIP1, RN7SL774P, SPMIP4, CSAD, RCAN1, CENPF, SNRPA1-DT, ENSG00000232903, ENSG00000228750, HELZ, ENSG00000220412, PPID, LINC01072, TPST1, FANK1, OXLD1, CCDC137, AC136698.1, TXN, NEK2-DT, CEP250, CEACAMP10, MIR549A, PXDN, AL358473.1,
MST1L, PHACTR4, DDIT4, LOC105370791, TMEM170A, GASK1A, ENSG00000253133, ENSG00000223349, CYP27C1, ENSG00000282842, CDC37L1, ENSG00000178734, ERBIN, GIRGL, UACA, LCN2, COA4, SPIRE1, CLK2, RPL36, SNAPIN, LINC01531, PLEKHA5, PPEF2, ENSG00000253669,
IBA57-DT, MLX, MYCBP2, JMJD7-PLA2G4B, SMARCAL1, DGLUCY, STK17B, SNIP1, HMGN1P6, ENSG00000236750, ENSG00000203761, HMGCS1, ZNF488, TAOK3, MDN1, NR2C2AP, ROPN1B, ENSG00000180172, ENSG00000215177, KRTAP1-4, TPRG1, RELB, MIR1258, SIX1, MIR5087,
EOLA2-DT, IFI27L1, IRF5, ME2, SYT1, RNF212B, FGFBP2, AC084116.1, JCHAIN, MGLL, HEY2, JMJD1C-AS1, CRY2, MFSD12, CYB561D1, FIRRM, AAAS, RBX1, AK3, ENSG00000264920, MAPKAPK3, ENSG00000196826, ENSG00000186152, PELI1, ASB8,
OTOAP1, SNORD114-9, MIR933, RPL31P63, TMEM14A, PPP1R13B, FAIM, U7, LONRF1, RNU6-8, SRM, ARL6IP5, AP001107.3, HTR3B, C7orf78, RPL4P1, FRAT2, ADCY3, ENSG00000228825, LOC730668, TRIM39, ENSG00000237552, SLC75A1, ZNF514, NMNAT1,
RPS26, MYC, NUBP2, ENSG00000277881, LINC00896, NRARP, DNAJC12, ENSG00000159239, TUBGCP5, CHST6, MXD3, TLE1, ENSG00000245750, LINC02552, SPDL1, ENSG00000232104, GBP3, ENSG00000249898, NME1-NME2, ENSG00000279161, CARF, ENSG00000233272, COPS3, APOM, TENT2,
ATF6, CEP44, VMA21, ENSG00000116957, TMED8, PCYOX1L, ZNF184, MIR4716, AC044839.2, PRICKLE1, ZNF585A, FMC1-LUC7L2, ZFP64, MPDU1-AS1, AF121898.1, ZNF594-DT, AL121944.1, TP53BP1, RNU6-821P, SNORD43, FBXO21, ENSG00000254552, ZSCAN16-AS1, ENSG00000280303, MDFI,
OASL2P, SGSH, TERB2, COL13A1, RPS5P5, PIK3CA-DT, PPP1R15A, AC079907.1, GPSM2, BMP1, MIR3686, NRG1-IT3, ENSG00000259354, FTCDNL1, ENSG00000235497, ENSG00000273961, ENSG00000249838, PKP3, FMOD, SGSM1, PGC, HNF4A, SLC48A1, MTM1, EPAS1,
CYP51A1-AS1, AC096649.1, EIF5B, CASP8, EIPR1, ZNF496, LOXL4, AL050403.2, CFL1, RNU6-9, HMGN1, SEC11C, ZNF213, FNTA, NXNL2, ENSG00000277112, ENSG00000254929, NAIF1, ENSG00000251135, BCL3, ENSG00000266929, SCRN1, ENSG00000235910, PPP1R3F, CCDC121,
THBS1, ASNS, USP33, LINC01179, STAP1, PSMD5, GOLT1B, UBE2E1, ENSG00000182621, C2CD4A, ABCA8, EFNA5, LOC124904963, WDR81, TMEM150B, ENSG00000277447, SPATA2L, MRPL22, ATP1B1, BCKDK, TMEM62, PPM1K-DT, MIR345, NFE2, NDC80,
ABCD3, SLC36A2, ELOA2, LINC02569, OR1A2, FASTKD4, SNRPE, LINC02843, DBNDD1, EPHA10, SET, LINC02202, PUM2, TNNT3, TTN, SENP8, MKKS, POLR1C, ANO8, IKBIP, GLO1, RN7SL371P, INTS9, PPARG, AC010907.1,
EEF1G, ZNF700, INKA1, ANKRD36C, PTCD1, ZSWIM3, MIEF2, VGLL4, AC027031.1, PRXL2B, ALDH1B1, NT5E, C1QTNF2, CCR3, EIF4G1, AC012485.1, TEP1, PKM, USP45, BRK1, ACADS, ACVR2A, ENSG00000272663, NOC3L, TRAV13-2,
GPR176, USP42, SYCE1L, ENSG00000230400, LOC101928965, SGIP1, SLC41A3-AS1, ENSG00000274086, ENSG00000258623, AP001107.5, AC011284.1, ZNF585B, ENSG00000226803, TRIM52, HOMER1, PTPN21, CBX2, IFNLR1, SMC2, KNTC1, SPOCD1, ENSG00000227028, LOC105371574, IGSF11, TULP4,
ENSG00000234142, ENSG00000223803, GRSF1, RPSAP24, ENSG00000253879, NMRK1, CACNB3, OR2J1, LAGE3, TENM2, AP3S1P1, ESRP1, TIAL1, SHCBP1, HHLA1, GRIN2B, RTEL1-TNFRSF6B, AC078929.1, AC144836.1, ENSG00000265451, COL20A1, AC124276.1, JAM3, CYB5B, PLCXD1,
RN7SL776P, LINC02361, CEBPA-DT, LPCAT1, DHX8, KAZN, SLC22A17, CAVIN3, RNU2-72P, RNF170, SLTM, BCYRN1, AL365181.4, ULBP2, ENSG00000251550, RAD21-AS1, PAX8, ENSG00000274973, IL6R, ZNF518B, FNIP2, RBM12B, WDR70, RBM4B, SLC5A4-AS1,
MAGI1, GALK2, PDIA4, DSP-AS1, ENSG00000226193, SRPK2, LAMTOR4, TBCK, METTL2B, OXNAD1, ENSG00000248235, TEAD3, SGTA, CASP10, LOC124900516, WHRN, AC026780.2, ENSG00000260420, CIP2A, SBNO1, MECR, RAB10, FBXO24, CD84, PRSS22,
RAB23, GLTP, NPNT, DNAJC25-GNG10, PFDN1, CD22, ZBED1, NUCB2, GADD45G, HARBI1, ABCF2, POLD4, AC097065.2, MCMDC2, MMRN1, STARD5, DIMT1, TSKU, UROS, OTOGL, ACADM, RPS5, NDUFS6, PLAU, ENSG00000228322,
MON2, LRRC51, TFAP2E-AS1, MED14, ENSG00000232505, JCAD, RPL18AP5, KRT222, UBAP1, RTL9, CLGN, SNRPB, LINC02958, ITK, NACC1, ENSG00000227540, AC005520.5, SMO, ANKRD49, ENSG00000267332, DST, THRA, SIRPA, ENSG00000272772, AP003385.3,
NIN, ENSG00000273512, BUD13-DT, LUC7L2, ENSG00000245910, CHD7, ABHD12, F2RL1, UROD, NAGPA-AS1, ZFP57, STIMATE-MUSTN1, MIR4422HG, NDUFAF4, IFIT3, VIRMA-DT, ENSG00000259066, ENSG00000266604, C5orf22, NOXO1, SKIC8, LNX2, PRKAG1, DIS3L, SWSAP1,
RMDN3, OTUD7B, RNF11, ENSG00000253266, WDR3, MRPS14, TNFRSF18, ENSG00000223768, DKC1, ZNF430, ARF5, TLN2, PTCD2, IFI44L, NKAPP1, GRIN2D, ENSG00000260778, RNU4-18P, MRPL36, SMURF1, TAGAP-AS1, ARHGEF9, ENSG00000281741, ENSG00000267740, ENSG00000279799,
STRN4, ADGRF4, SNHG5, FZD7, VAMP2, KIAA0232, NEK5, ENSG00000275801, TAOK2, AC005486.1, SMYD2, A4GNT, ENSG00000249773, UBB, INAVA, GOLGA2, HDHD3, OSGEPL1-AS1, COCH, ENSG00000256646, TSPAN16, RNU4-10P, ENSG00000215006, TTC23, ZNF837,
SLC18B1, ZFP14, TTC9, ANKRD20A3P, ZGRF1, ZNF79, RYR3, ALDH9A1, SCGB2A1, AKT1, DHTKD1, CDK19, UCKL1, CDON, IQCH-AS1, CCDC42, BRCA1, ADAR, TSNAX, DDAH1, UIMC1, TSC22D1, SAMD11, ADORA2A, SLC12A9,
AC106858.1, MIR6860, CKAP2L, RNU7-67P, FANCE, ENSG00000270024, ENSG00000229862, PDCD2, ANKRD34A, AC125603.3, TRIM23, ENSG00000233473, CACNB1, TBL1XR1, ZBTB34, ZFYVE27, CUL3, GOLPH3L, TMEM212, TFB1M, ARK2N, TSPAN15, RFTN2, LONRF2, RAB14,
PIGQ, THRAP3, ZNF491, HSD11B2, TBCD, UBE3D, SIX4, OIP5-AS1, LDB2, BRD8, RPL7AP34, MIB1, ISYNA1, EEF1B2, ZNG1A, GK, ENSG00000279650, ANKRD29, SYNJ2, ZSCAN30, FSTL3, RAET1L, ICMT, ENSG00000259826, CCDC28A-AS1,
PPP1R18, TUBA1C, AHNAK, LYSMD2, Z93930.2, CASKIN2, FBLN5, KIRREL1, COMMD9, NCOA7, CASZ1, NPAS1, PSMC2, ENSG00000264187, AC007656.2, AC008440.3, MBD4, POMT1, TMEM147-AS1, NORAD, PITPNM3, SNX8, RNF34, HSD3B7, DCAF17,
UBXN2B, TMEM131L, MT-TT, KIF26B-AS1, CXCL2, PORCN, ATP13A3, AC010761.2, MACROD1, CHI3L2, HPS6, HYPK, ENSG00000272556, ZNF678, SYCE2, FAP, NFAT5, ARAF, UTS2B, SLC29A1, AC073626.1, ENSG00000277583, ENSG00000226853, VPS13D, PTEN
